Organism: Candida dubliniensis CD36
Source: Gene Ontology annotations
Aspect: biological process
Evidence codes: IEA electronic annotation

Genes annotated directly (1):
- CD36_21300 (uncharacterized protein): acts upstream of or within, IEA

GO term: endoplasmic reticulum calcium ion homeostasis
Any process involved in the maintenance of an internal steady state of calcium ions within the endoplasmic reticulum of a cell or between the endoplasmic reticulum and its surroundings.
Identifier: GO:0032469
Synonyms: calcium ion homeostasis in endoplasmic reticulum; calcium ion homeostasis in ER; endoplasmic reticulum calcium ion concentration regulation; ER calcium ion concentration regulation; ER calcium ion homeostasis; regulation of calcium ion concentration in endoplasmic reticulum
Parent terms: is a intracellular calcium ion homeostasis
